Set: dmrt1
Organism: Homo sapiens
Source: Harmonizome dataset GeneRIF Biological Term Annotations
Set type: biological term
Association: gene-biological term associations from literature-supported statements describing functions of genes
Measurement: association by literature curation
doublesex and mab-3 related transcription factor 1. This gene is found in a cluster with two other members of the gene family, having in common a zinc finger-like DNA-binding motif (DM domain). The DM domain is an ancient, conserved component of the vertebrate sex-determining pathway that is also a key regulator of male development in flies and nematodes. This gene exhibits a gonad-specific and sexually dimorphic expression pattern. Defective testicular development and XY feminization occur when this gene is hemizygous. [provided by RefSeq, Jul 2008] (NCBI Entrez Gene Database, 1761)

Genes (9):
- ATF7IP (activating transcription factor 7 interacting protein)
- BAK1 (BCL2 antagonist/killer 1)
- CLPTM1L (CLPTM1 like)
- DMRT1 (doublesex and mab-3 related transcription factor 1)
- DMRT3 (doublesex and mab-3 related transcription factor 3)
- DOCK8 (dedicator of cytokinesis 8)
- FGF9 (fibroblast growth factor 9)
- KITLG (KIT ligand)
- TERT (telomerase reverse transcriptase)
